# pdlim7

Organism: Danio rerio
Source: FishEnrichr library GO Biological Process 2018
Set type: genes annotated to a Gene Ontology biological process

Genes (23):
- dnaaf19 (dynein axonemal assembly factor 19)
- vangl2 (VANGL planar cell polarity protein 2)
- her5 (hairy-related 5)
- acvr1l (activin A receptor, type 1 like)
- eya1 (EYA transcriptional coactivator and phosphatase 1)
- cemip2 (cell migration inducing hyaluronidase 2)
- hoxd4a (homeobox D4a)
- smad5 (SMAD family member 5)
- smo (smoothened, frizzled class receptor)
- nfe2 (nuclear factor, erythroid 2)
- lamc1 (laminin subunit gamma 1)
- tbx1 (T-box transcription factor 1)
- gli2a (GLI family zinc finger 2a)
- loxl5b (lysyl oxidase-like 5b)
- hoxb4a (homeobox B4a)
- emilin3a (elastin microfibril interfacer 3a)
- hoxa2b (homeobox A2b)
- ngs (notochord granular surface)
- b4galt1 (beta-1,4-galactosyltransferase 1)
- crim1 (cysteine rich transmembrane BMP regulator 1 (chordin-like))
- bmp7a (bone morphogenetic protein 7a)
- hoxd3a (homeobox D3a)
- tdgf1 (teratocarcinoma-derived growth factor 1)
